positive regulation of cell division (GO:0051781)
Caenorhabditis elegans, WormEnrichr library GO Biological Process AutoRIF

Set type: genes linked to the term through PubMed papers that mention both

Genes (47):
alg-1 apr-1 bed-3 blmp-1 cdc-25.1 cdk-4 cki-1 clec-60 cpr-1 cyd-1 dpl-1 dsh-2 efl-1 elt-2 elt-7 end-1 end-3 fem-3 gld-1 gld-2 gld-3 gpr-1 let-23 let-60 lin-15B
lin-23 lin-35 lin-36 lin-5 lin-9 mec-3 med-1 mig-5 mpk-1 nmy-2 pal-1 pop-1 pph-6 rog-1 saps-1 sep-1 skn-1 sys-1 unc-86 wee-1.3 wrm-1 zyg-1
